Transcription factor: Cbx7 (chromobox 7)
Organism: Mus musculus
Source: TFLink, small- and large-scale evidence (part 1 of 4)

Targets (11441):
1110004F10Rik, 1500011B03Rik, 1600014C23Rik, 1700001O22Rik, 1700010I14Rik, 1700028K03Rik, 1700056E22Rik, 1700064H15Rik, 1810024B03Rik, 1810049J17Rik, 1810062G17Rik, 2010109A12Rik, 2010315B03Rik, 2210016L21Rik, 2310009B15Rik, 2310022A10Rik, 2310033P09Rik, 2310057M21Rik, 2310061I04Rik, 2410002F23Rik, 2510039O18Rik, 2610008E11Rik, 2610021A01Rik, 2700049A03Rik, 2810021J22Rik,
2810408A11Rik, 3110070M22Rik, 3110082J24Rik, 4833439L19Rik, 4921504E06Rik, 4930404H24Rik, 4930408O17Rik, 4930444P10Rik, 4930447C04Rik, 4930519G04Rik, 4930523C07Rik, 4930524J08Rik, 4930544D05Rik, 4930558K02Rik, 4933406P04Rik, 4933414I15Rik, 4933424G06Rik, 4933427D14Rik, 4933428G20Rik, 4933430I17Rik, 5730522E02Rik, 5730596B20Rik, 6330409D20Rik, 6430548M08Rik, 6430550D23Rik,
8030441M13Rik, 9030612E09Rik, 9130213A22Rik, 9130230L23Rik, 9430015G10Rik, 9430069I07Rik, 9530068E07Rik, 9930022D16Rik, 9930111J21Rik1, 9930111J21Rik2, A230052G05Rik, A330017A19Rik, A430033K04Rik, A530064D06Rik, A530084C06Rik, A630001G21Rik, A630095N17Rik, A730061H03Rik, A830005F24Rik, A830031A19Rik, A930003A15Rik, A930004D18Rik, A930033H14Rik, AA474408, Aaas,
Aacs, Aagab, Aak1, Aamdc, Aamp, Aanat, Aar2, Aard, Aars1, Aars2, Aarsd1, Aasdh, Aasdhppt, Aatf, Aatk, AB124611, Abca1, Abca16, Abca17, Abca2, Abca3, Abca4, Abca6, Abca7, Abcb1a,
Abcb4, Abcb6, Abcb7, Abcb8, Abcb9, Abcc10, Abcc5, Abcc9, Abcd1, Abcd3, Abcd4, Abce1, Abcf1, Abcf2, Abcf3, Abcg1, Abcg2, Abcg4, Abhd10, Abhd11, Abhd12, Abhd13, Abhd14a, Abhd14b, Abhd15,
Abhd16a, Abhd16b, Abhd17a, Abhd17b, Abhd17c, Abhd18, Abhd2, Abhd4, Abhd6, Abhd8, Abi1, Abi3, Abitram, Abl1, Abl2, Ablim1, Ablim2, Abr, Abracl, Abraxas1, Abraxas2, Abt1, Abtb1, Abtb2, Acaa1a,
Acaa2, Acaca, Acad10, Acad11, Acad12, Acad8, Acad9, Acadl, Acadm, Acads, Acadsb, Acadvl, Acan, Acap1, Acap2, Acap3, Acat1, Acat2, Acbd3, Acbd4, Acbd5, Acbd6, Acbd7, Accs, Acd,
Acer2, Acer3, Ache, Acin1, Ackr3, Acly, Aco1, Aco2, Acot1, Acot12, Acot13, Acot2, Acot8, Acot9, Acox1, Acox3, Acoxl, Acp1, Acp2, Acp3, Acp5, Acp6, Acp7, Acsf2, Acsf3,
Acsl3, Acsm3, Acss2, Actb, Actg1, Actl6b, Actn3, Actn4, Actr10, Actr1b, Actr2, Actr3, Actr5, Actr6, Actrt3, Acvr1b, Acvr1c, Acvrl1, Acy1, Acyp1, Adad1, Adam10, Adam11, Adam12, Adam15,
Adam17, Adam19, Adam22, Adam3, Adam33, Adam8, Adam9, Adamts1, Adamts14, Adamts17, Adamts18, Adamts19, Adamts2, Adamts20, Adamts3, Adamts5, Adamts6, Adamts7, Adamts8, Adamts9, Adamtsl2, Adamtsl3, Adamtsl5, Adap1, Adap2,
Adar, Adarb1, Adarb2, Adat1, Adat3, Adck1, Adck2, Adcy1, Adcy10, Adcy3, Adcy5, Adcy6, Adcy7, Adcy8, Adcy9, Add1, Add3, Adgra1, Adgra2, Adgrb1, Adgrb2, Adgrb3, Adgre4, Adgre5, Adgrg2,
Adgrg5, Adgrg6, Adgrl1, Adgrl3, Adh5, Adipor1, Adipor2, Adk, Adm, Adm2, Adnp, Adnp2, Ado, Adora1, Adora2a, Adpgk, Adprh, Adprm, Adprs, Adra1a, Adra1b, Adra1d, Adra2b, Adrb1, Adrb2,
Adrm1, Adsl, Adss1, Adss2, Aebp2, Aen, Afap1l1, Afap1l2, Afdn, Aff1, Aff2, Afg1l, Afg2a, Afg3l2, Afmid, Aftph, Aga, Agap1, Agap2, Agbl2, Agbl3, Agbl5, Agfg1, Agfg2, Aggf1,
Agk, Agl, Ago1, Ago2, Ago4, Agpat1, Agpat2, Agpat3, Agpat4, Agpat5, Agrn, Agtpbp1, Agtrap, Ahctf1, Ahcy, Ahcyl1, Ahcyl2, Ahdc1, Ahi1, Ahnak, Ahsa1, Aif1, Aif1l, Aifm1, Aig1,
Aim2, Aimp1, Aimp2, Aip, Airim, Ajap1, Ajm1, Ajuba, Ak2, Ak3, Ak4, Ak6, Ak9, Akap1, Akap10, Akap11, Akap13, Akap7, Akap8, Akap8l, Akirin1, Akirin2, Akna, Akr1a1, Akr1b1,
Akr1b10, Akr1e1, Akt1, Akt1s1, Akt2, Akt3, Aktip, Alcam, Aldh18a1, Aldh1a2, Aldh1a3, Aldh1b1, Aldh1l2, Aldh2, Aldh3a2, Aldh3b1, Aldh7a1, Aldh9a1, Aldoa, Aldoc, Alg1, Alg11, Alg12, Alg13, Alg14,
Alg2, Alg3, Alg5, Alg6, Alg8, Alg9, Alk, Alkal1, Alkal2, Alkbh1, Alkbh2, Alkbh3, Alkbh4, Alkbh5, Alkbh6, Alkbh7, Alkbh8, Alox15, Alox5, Alox5ap, Aloxe3, Alpk1, Als2, Alx1, Alx4,
Alyref, Alyref2, Amacr, Ambra1, Amd1, Amdhd1, Amdhd2, Amer3, Amfr, Amigo1, Amigo2, Amigo3, Ammecr1l, Amn1, Amotl1, Ampd3, Amz1, Amz2, Anapc1, Anapc10, Anapc13, Anapc15, Anapc16, Anapc2, Anapc4,
Anapc5, Anapc7, Ang, Angel1, Angel2, Angpt1, Ank1, Ank2, Ankfy1, Ankhd1, Ankib1, Ankle1, Ankle2, Ankmy2, Ankra2, Ankrd12, Ankrd13a, Ankrd13b, Ankrd13c, Ankrd13d, Ankrd17, Ankrd2, Ankrd22, Ankrd24, Ankrd26,
Ankrd27, Ankrd28, Ankrd29, Ankrd33b, Ankrd34b, Ankrd35, Ankrd37, Ankrd39, Ankrd40, Ankrd42, Ankrd44, Ankrd46, Ankrd50, Ankrd55, Ankrd6, Ankrd60, Ankrd63, Ankrd9, Anks1, Anks1b, Anks6, Ankzf1, Anln, Ano1, Ano10,
Ano4, Ano5, Ano6, Ano7, Ano8, Anp32a, Anp32b, Anp32e, Anpep, Antkmt, Antxr2, Anxa11, Anxa2, Anxa2r2, Anxa4, Anxa5, Anxa6, Anxa7, Ap1ar, Ap1g1, Ap1g2, Ap1m1, Ap1s3, Ap2a1, Ap2a2,
Ap2b1, Ap2m1, Ap2s1, Ap3b1, Ap3d1, Ap3m1, Ap3m2, Ap3s2, Ap4b1, Ap4e1, Ap4m1, Ap5m1, Ap5s1, Ap5z1, Apaf1, Apba1, Apba3, Apbb1ip, Apbb3, Apc, Apc2, Apeh, Apex1, Apex2, Aph1a,
Aph1c, Api5, Apip, Aplf, Apln, Aplp2, Apmap, Apobec1, Apobec3, Apobr, Apoc2, Apoe, Apoh, Apold1, Apoo, Apool, App, Appbp2, Appl1, Appl2, Aprt, Aptx, Aqp3, Aqp5, Aqp9,
Aqr, Ar, Araf, Arap1, Arb2a, Arc, Arcn1, Areg, Arel1, Arf1, Arf2, Arf3, Arf4, Arf6, Arfgap1, Arfgap2, Arfgef1, Arfgef2, Arfgef3, Arfip1, Arfip2, Arfrp1, Arg1, Arg2, Arglu1,
Arhgap1, Arhgap10, Arhgap11a, Arhgap12, Arhgap15, Arhgap18, Arhgap19, Arhgap20, Arhgap21, Arhgap22, Arhgap24, Arhgap25, Arhgap26, Arhgap27, Arhgap29, Arhgap30, Arhgap31, Arhgap33, Arhgap35, Arhgap36, Arhgap4, Arhgap45, Arhgap6, Arhgap9, Arhgdib,
Arhgdig, Arhgef1, Arhgef10, Arhgef15, Arhgef16, Arhgef17, Arhgef18, Arhgef19, Arhgef2, Arhgef26, Arhgef28, Arhgef39, Arhgef4, Arhgef40, Arhgef6, Arhgef7, Arhgef9, Arid1a, Arid1b, Arid2, Arid3a, Arid3b, Arid3c, Arid4a, Arid4b,
Arid5b, Arih1, Arih2, Ark2c, Ark2n, Arl1, Arl10, Arl13b, Arl14ep, Arl15, Arl16, Arl2, Arl2bp, Arl3, Arl4a, Arl4c, Arl4d, Arl5a, Arl5b, Arl5c, Arl6, Arl6ip1, Arl6ip4, Arl6ip5, Arl6ip6,
Arl8b, Armc1, Armc10, Armc6, Armc7, Armc8, Armc9, Armcx5, Armcx6, Armh1, Armh3, Arnt, Arnt2, Arpc1a, Arpc2, Arpc3, Arpc4, Arpc5, Arpc5l, Arpp19, Arpp21, Arrb1, Arrdc1, Arrdc2, Arrdc3,
Arrdc4, Arsa, Arsb, Arsk, Art2b, Art3, Art5, Arv1, Asah1, Asap1, Asb1, Asb13, Asb15, Asb16, Asb3, Asb4, Asb6, Asb7, Asb8, Ascc1, Ascc2, Ascc3, Ascl1, Ascl2, Ascl4,
Ascl5, Asf1a, Asgr2, Ash1l, Asic1, Asic2, Asic3, Asic4, Asl, Asns, Asnsd1, Asph, Asphd1, Asphd2, Aspm, Aspscr1, Asrgl1, Ass1, Aste1, Astl, Astn1, Astn2, Asxl1, Asxl2, Asxl3,
Atad1, Atad2, Atad2b, Atad3a, Atad5, Atat1, Ate1, Atf1, Atf2, Atf3, Atf4, Atf5, Atf6, Atf6b, Atf7, Atf7ip, Atg10, Atg101, Atg13, Atg16l1, Atg16l2, Atg2a, Atg2b, Atg3, Atg4a,
Atg4c, Atg4d, Atg5, Atg7, Atg9a, Atg9b, Atic, Atl1, Atl2, Atm, Atn1, Atoh1, Atoh7, Atoh8, Atosa, Atosb, Atox1, Atp10a, Atp10d, Atp11b, Atp11c, Atp12a, Atp13a1, Atp13a2, Atp13a3,
Atp1a1, Atp1a2, Atp1a3, Atp1b1, Atp1b3, Atp23, Atp2a2, Atp2a3, Atp2b1, Atp2b2, Atp2b4, Atp2c1, Atp4a, Atp5f1a, Atp5f1b, Atp5f1c, Atp5f1d, Atp5f1e, Atp5if1, Atp5mc1, Atp5mc2, Atp5mc3, Atp5me, Atp5mf, Atp5mj,
Atp5mk, Atp5pb, Atp5pd, Atp5pf, Atp5po, Atp6ap1, Atp6v0a1, Atp6v0a2, Atp6v0b, Atp6v0c, Atp6v0d1, Atp6v0e, Atp6v1a, Atp6v1b2, Atp6v1c1, Atp6v1c2, Atp6v1e1, Atp6v1f, Atp6v1g2, Atp6v1h, Atp7a, Atp7b, Atp8a1, Atp8a2, Atp8b1,
Atp8b2, Atp8b3, Atp8b4, Atp8b5, Atp9a, Atp9b, Atpaf1, Atpaf2, Atpsckmt, Atr, Atraid, Atrip, Atrn, Atrnl1, Atrx, Atxn1, Atxn1l, Atxn2, Atxn2l, Atxn3, Atxn7, Atxn7l1, Atxn7l2, Atxn7l3, Atxn7l3b,
AU040320, AU041133, Auh, Aunip, Aup1, Aurka, Aurkaip1, Aurkb, Auts2, Avl9, Avpi1, AW551984, Axdnd1, Axin1, Axin2, AY074887, Azi2, Azin1, Azin2, B230307C23Rik, B2m, B3galnt2, B3galt1, B3galt4, B3galt5,
B3galt6, B3gat1, B3gat2, B3gat3, B3gnt5, B3gnt7, B3gnt8, B430305J03Rik, B4galnt2, B4galt3, B4galt5, B4galt6, B4galt7, B4gat1, B930094E09Rik, B9d1, B9d2, Babam1, Babam2, Bacc1, Bace1, Bach1, Bach2, Bad, Bag1,
Bag2, Bag4, Bag5, Bag6, Bahcc1, Bahd1, Baiap2, Baiap3, Bak1, Bambi, Banf1, Bank1, Banp, Bap1, Bard1, Barhl1, Barhl2, Barx1, Barx2, Basp1, Batf, Batf3, Bax, Baz1a, Baz1b,
Baz2a, Baz2b, BB014433, Bbc3, Bbip1, Bbof1, Bbs1, Bbs10, Bbs12, Bbs4, Bbs5, Bbs7, Bbs9, Bbx, BC016579, BC024978, BC025920, BC034090, BC035044, BC049762, BC051142, BC106179, Bcan, Bcap29, Bcap31,
Bcar3, Bcas2, Bcas3, Bcat1, Bcat2, Bccip, Bcdin3d, Bckdha, Bckdhb, Bckdk, Bcl10, Bcl11a, Bcl11b, Bcl2, Bcl2a1b, Bcl2a1d, Bcl2l1, Bcl2l11, Bcl2l12, Bcl2l13, Bcl2l15, Bcl2l2, Bcl3, Bcl6, Bcl6b,
Bcl7a, Bcl7c, Bclaf1, Bclaf3, Bcor, Bcorl1, Bcr, Bcs1l, Bdh2, Bdnf, Bdp1, Becn1, Begain, Bend4, Bend5, Bend6, Bend7, Best1, Best3, Bet1, Bet1l, Bfsp1, Bfsp2, Bglap2, Bhlhe22,
Bhlhe23, Bhlhe40, Bhlhe41, Bhmt2, Bicc1, Bicd1, Bicd2, Bicdl1, Bid, Bin2, Bin3, Birc2, Birc3, Birc5, Birc6, Bivm, Blcap, Blk, Blm, Blmh, Blnk, Bloc1s1, Bloc1s2, Bloc1s3, Bloc1s4,
Bloc1s5, Bloc1s6, Bltp1, Bltp3a, Bltp3b, Blvra, Blvrb, Blzf1, Bmal2, Bmf, Bmi1, Bmp1, Bmp2k, Bmp6, Bmp7, Bmp8b, Bmper, Bmpr1b, Bmpr2, Bms1, Bmx, Bmyc, Bnc1, Bnc2, Bnip1,
Bnip3, Bnip3l, Boc, Bod1, Bod1l, Bok, Bola1, Bola2, Bola3, Boll, Bop1, Bora, Borcs6, Borcs7, Borcs8, Bpgm, Bphl, Bpnt1, Bptf, Brap, Brca1, Brca2, Brcc3, Brd10, Brd2,
Brd7, Brd8, Brdt, Brf1, Brf2, Bri3, Brinp1, Brinp3, Brix1, Brk1, Brme1, Brms1, Brms1l, Brpf1, Brpf3, Brsk2, Brwd1, Brwd3, Bscl2, Bsdc1, Bsg, Bsn, Bst1, Bst2, Btaf1,
Btbd10, Btbd19, Btbd3, Btbd6, Btbd7, Btbd8, Btbd9, Btd, Btf3, Btf3l4, Btg1, Btg2, Btg3, Btk, Btla, Btn1a1, Btnl10, Btnl9, Btrc, Bub1b, Bub3, Bud13, Bud23, Bud31, Bysl,
Bzw1, Bzw2, C130050O18Rik, C1d, C1galt1, C1galt1c1, C1qbp, C1qc, C1ql3, C1ql4, C1qtnf4, C1ra, C1rl, C2, C2cd2l, C2cd3, C2cd4b, C2cd5, C3, C5ar2, C730034F03Rik, C8g, Ca10, Ca11, Ca14,
Ca2, Ca4, Ca5a, Ca7, Ca9, Caap1, Cab39, Cab39l, Cabcoco1, Cabin1, Cables2, Cabp1, Cabp7, Cabyr, Cacfd1, Cacna1a, Cacna1b, Cacna1c, Cacna1d, Cacna1e, Cacna1g, Cacna1h, Cacna1i, Cacna1s, Cacna2d1,
Cacna2d2, Cacna2d3, Cacna2d4, Cacnb2, Cacnb3, Cacnb4, Cacng2, Cacng3, Cacng4, Cacng6, Cactin, Cacul1, Cacybp, Cad, Cadm2, Cadm3, Cadm4, Cadps2, Cage1, Calb2, Calca, Calcb, Calcoco1, Calcr, Calcrl,
Calhm2, Calm1, Calm2, Calm3, Caln1, Calr, Calr3, Calu, Camk1d, Camk1g, Camk2b, Camk2d, Camk2n2, Camk4, Camkk2, Camkmt, Caml, Camsap1, Camsap2, Camta1, Camta2, Cand1, Cand2, Cap1, Cap2,
Capn10, Capn3, Capn5, Capn7, Capns1, Caprin1, Caprin2, Capza1, Capza2, Capzb, Card10, Card11, Card19, Card6, Card9, Carf, Carinh, Carm1, Carmil1, Carmil3, Carnmt1, Cars1, Cars2, Casc3, Caskin1,
Caskin2, Casp1, Casp3, Casp4, Casp7, Casp8, Casp8ap2, Casp9, Casr, Cass4, Cast, Castor1, Cat, Catsper2, Catspere2, Catsperg1, Catsperz, Cav1, Cav2, Cavin1, Cavin3, Cbarp, Cbfa2t2, Cbfa2t3, Cbfb,
Cbl, Cblb, Cblc, Cbll1, Cbln1, Cbln2, Cbln3, Cbr1, Cbr3, Cbr4, Cbs, Cbx1, Cbx2, Cbx4, Cbx5, Cbx7, Cbx8, Cby1, Cc2d1a, Cc2d1b, Ccar1, Ccar2, Ccbe1, Ccdc102a, Ccdc107,
Ccdc112, Ccdc117, Ccdc12, Ccdc122, Ccdc124, Ccdc125, Ccdc126, Ccdc127, Ccdc13, Ccdc134, Ccdc136, Ccdc137, Ccdc14, Ccdc146, Ccdc149, Ccdc15, Ccdc150, Ccdc157, Ccdc159, Ccdc163, Ccdc167, Ccdc17, Ccdc171, Ccdc174, Ccdc177,
Ccdc18, Ccdc180, Ccdc181, Ccdc183, Ccdc186, Ccdc191, Ccdc192, Ccdc25, Ccdc28b, Ccdc30, Ccdc32, Ccdc33, Ccdc38, Ccdc40, Ccdc43, Ccdc47, Ccdc50, Ccdc51, Ccdc57, Ccdc59, Ccdc61, Ccdc62, Ccdc63, Ccdc66, Ccdc69,
Ccdc71, Ccdc73, Ccdc77, Ccdc78, Ccdc83, Ccdc85b, Ccdc85c, Ccdc86, Ccdc88a, Ccdc88b, Ccdc88c, Ccdc9, Ccdc90b, Ccdc92, Ccdc92b, Ccdc93, Ccdc97, Ccin, Cckbr, Ccl24, Ccl25, Ccl3, Ccl4, Ccl6, Ccl9,
Ccm2, Ccn1, Ccn2, Ccna1, Ccna2, Ccnb2, Ccnc, Ccnd1, Ccnd2, Ccnd3, Ccndbp1, Ccne1, Ccne2, Ccnf, Ccng2, Ccnh, Ccni, Ccnj, Ccnjl, Ccnk, Ccnl1, Ccnl2, Ccno, Ccnt1, Ccnt2,
Ccny, Ccnyl1, Ccp110, Ccpg1, Ccr1, Ccr10, Ccr5, Ccr6, Ccr7, Ccr9, Ccrl2, Ccser1, Ccser2, Cct3, Cct4, Cct5, Cct6b, Cct8, Ccz1, Cd109, Cd151, Cd164, Cd180, Cd19, Cd1d1,
Cd2, Cd200, Cd209a, Cd22, Cd244a, Cd24a, Cd27, Cd274, Cd276, Cd28, Cd2ap, Cd2bp2, Cd300a, Cd300lf, Cd320, Cd33, Cd34, Cd36, Cd37, Cd40, Cd44, Cd46, Cd48, Cd5, Cd52,
Cd53, Cd55, Cd6, Cd63, Cd68, Cd69, Cd72, Cd74, Cd79a, Cd79b, Cd82, Cd83, Cd84, Cd86, Cd93, Cd96, Cd99l2, Cdadc1, Cdan1, Cdc123, Cdc14a, Cdc14b, Cdc16, Cdc20, Cdc20b,
Cdc23, Cdc25a, Cdc25b, Cdc25c, Cdc26, Cdc37l1, Cdc42, Cdc42bpg, Cdc42ep3, Cdc42ep4, Cdc42se1, Cdc42se2, Cdc45, Cdc50a, Cdc5l, Cdc6, Cdc7, Cdc73, Cdca2, Cdca3, Cdca5, Cdca7, Cdca8, Cdh11, Cdh17,
Cdh2, Cdh23, Cdh24, Cdh4, Cdh6, Cdh7, Cdh8, Cdin1, Cdip1, Cdipt, Cdiptos, Cdk1, Cdk10, Cdk11b, Cdk12, Cdk13, Cdk14, Cdk16, Cdk17, Cdk19, Cdk2, Cdk20, Cdk2ap1, Cdk4, Cdk5,
Cdk5r1, Cdk5rap1, Cdk5rap2, Cdk5rap3, Cdk6, Cdk7, Cdk8, Cdk9, Cdkal1, Cdkl1, Cdkl2, Cdkl3, Cdkl4, Cdkl5, Cdkn1a, Cdkn1c, Cdkn2a, Cdkn2aip, Cdkn2b, Cdkn2c, Cdkn2d, Cdnf, Cdpf1, Cdr2, Cds2,
Cdt1, Cdv3, Cdx2, Ceacam1, Cebpa, Cebpd, Cebpg, Cebpz, Cebpzos, Celf2, Celf4, Celf5, Celf6, Celsr2, Celsr3, Cemip, Cemip2, Cenatac, Cenpa, Cenpb, Cenpc1, Cenpe, Cenpf, Cenph, Cenpi,
Cenpk, Cenpl, Cenpn, Cenpo, Cenpp, Cenps, Cenpt, Cenpu, Cenpv, Cenpw, Cenpx, Cep104, Cep112, Cep120, Cep126, Cep128, Cep131, Cep135, Cep152, Cep162, Cep164, Cep19, Cep192, Cep20, Cep250,
Cep290, Cep295, Cep350, Cep44, Cep55, Cep57, Cep57l1, Cep63, Cep70, Cep76, Cep78, Cep83, Cep85, Cep89, Cep95, Cep97, Cept1, Cercam, Cerk, Cerkl, Cers2, Cers4, Cers5, Cert1, Cetn3,
Cetn4, Cfap100, Cfap119, Cfap126, Cfap20, Cfap210, Cfap298, Cfap36, Cfap410, Cfap45, Cfap46, Cfap52, Cfap53, Cfap54, Cfap57, Cfap58, Cfap61, Cfap77, Cfap97, Cfap97d1, Cfdp1, Cfl1, Cflar, Cfp, Cftr,
Cgas, Cggbp1, Cgref1, Cgrrf1, Ch25h, Chadl, Chaf1a, Chchd1, Chchd2, Chchd2l2, Chchd3, Chchd4, Chchd5, Chchd6, Chchd7, Chd1, Chd1l, Chd2, Chd6, Chd7, Chd8, Chd9, Chek1, Chek2, Cherp,
Chfr, Chi3l1, Chic2, Chid1, Chil5, Chit1, Chka, Chkb, Chm, Chmp1a, Chmp1b2, Chmp2a, Chmp3, Chmp4b, Chmp5, Chmp6, Chmp7, Chn2, Chordc1, Chp1, Chpf, Chpf2, Chpt1, Chrd, Chrdl1,
Chrdl2, Chrm2, Chrm3, Chrna3, Chrna4, Chrna9, Chrnb2, Chst11, Chst12, Chst13, Chst15, Chst2, Chst3, Chst8, Chsy1, Chtop, Chuk, Churc1, Ciao1, Ciao2a, Ciao2b, Ciao3, Ciapin1, Ciart, Cib1,
Cibar1, Cic, Cidea, Cideb, Ciita, Cilk1, Cilp2, Cimap1b, Cimip2a, Cimip2b, Cimip2c, Cimip5, Cinp, Cip2a, Cipc, Cirbp, Cirsr, Cisd1, Cisd2, Cisd3, Cish, Cit, Cited1, Cited2, Ciz1,
CK137956, Ckap2l, Cklf, Cks1b, Cks2, Clasp1, Clasrp, Clba1, Clcc1, Clcf1, Clcn2, Clcn3, Clcn4, Clcn5, Clcn7, Cldn10, Cldn11, Cldn12, Cldn23, Cldn34c1, Cldn7, Cldnd1, Clec12a, Clec14a, Clec16a,
Clec1b, Clec2d, Clec2i, Clec4a1, Clec4a3, Clec4e, Clec4g, Clgn, Clic1, Clic4, Clic5, Clint1, Clip1, Clk1, Clk3, Clk4, Cln3, Cln5, Cln6, Clns1a, Clp1, Clpb, Clpp, Clptm1, Clptm1l,
Clpx, Clspn, Clstn1, Clstn2, Clta, Cltb, Cltc, Clu, Cluh, Clvs2, Clybl, Cmah, Cmas, Cmc1, Cmc2, Cmc4, Cmip, Cmpk1, Cmpk2, Cmss1, Cmtm1, Cmtm3, Cmtm6, Cmtm7, Cmtm8,
Cmtr1, Cmtr2, Cnbd2, Cnbp, Cndp2, Cnep1r1, Cnga3, Cnih1, Cnih2, Cnih3, Cnih4, Cnksr2, Cnksr3, Cnnm2, Cnnm4, Cnot1, Cnot10, Cnot11, Cnot12, Cnot2, Cnot3, Cnot4, Cnot6, Cnot6l, Cnot7,
Cnot8, Cnot9, Cnp, Cnppd1, Cnpy2, Cnpy3, Cnr1, Cnr2, Cnrip1, Cnst, Cntd1, Cntfr, Cntln, Cntn1, Cntn2, Cntn4, Cntnap1, Cntnap2, Cntrl, Cntrob, Coa3, Coa4, Coa5, Coa6, Coa7,
Coa8, Coasy, Cobll1, Cog1, Cog2, Cog3, Cog4, Cog5, Cog6, Cog7, Cog8, Coil, Col11a2, Col12a1, Col13a1, Col14a1, Col15a1, Col19a1, Col1a1, Col1a2, Col23a1, Col25a1, Col26a1, Col27a1, Col2a1,
Col4a1, Col4a2, Col4a3, Col4a4, Col4a5, Col6a6, Col8a2, Col9a2, Colec12, Colgalt1, Commd1, Commd10, Commd1b, Commd2, Commd3, Commd4, Commd5, Commd6, Commd7, Commd8, Commd9, Comp, Comt, Comtd1, Cop1,
Copa, Copb1, Copb2, Cope, Copg1, Copg2, Cops2, Cops4, Cops5, Cops6, Cops7a, Cops7b, Cops8, Cops9, Coq10b, Coq2, Coq3, Coq4, Coq6, Coq7, Coq8a, Coq8b, Coq9, Coro1a, Coro1b,
Coro1c, Coro2a, Coro2b, Coro6, Coro7, Cotl1, Cox10, Cox11, Cox14, Cox15, Cox16, Cox17, Cox18, Cox19, Cox20, Cox4i1, Cox5a, Cox5b, Cox5b-ps, Cox6b1, Cox6c, Cox7a1, Cox7a2, Cox7b, Cox7c,
Cox8a, Coxfa4, Coxfa4l3, Cpap, Cpd, Cpe, Cpeb1, Cpeb2, Cpeb3, Cped1, Cplane1, Cplane2, Cplx1, Cplx3, Cpm, Cpne1, Cpne2, Cpne3, Cpne4, Cpne5, Cpne7, Cpne8, Cpsf1, Cpsf2, Cpsf3,
Cpsf4, Cpsf6, Cpsf7, Cpt1a, Cpt2, Cptp, Cpxm1, Cr1l, Cr2, Cracd, Cracdl, Cracr2a, Cracr2b, Cradd, Cramp1, Crat, Crb3, Crbn, Crcp, Creb1, Creb3, Creb3l1, Creb3l2, Creb5, Crebl2,
Crebrf, Crebzf, Creg1, Creld1, Creld2, Crem, Crhr1, Crhr2, Crim1, Crip1, Cript, Crisp1, Crisp3, Crk, Crlf1, Crlf2, Crlf3, Crls1, Crmp1, Crnkl1, Crocc, Crot, Crtac1, Crtc1, Crtc2,
Crtc3, Cry1, Cryaa, Cryba2, Cryba4, Crybg1, Crybg2, Crygc, Crygn, Cryl1, Cryz, Cryzl1, Cs, Csde1, Cse1l, Csf1, Csf1r, Csf2ra, Csf2rb2, Csgalnact1, Csgalnact2, Csk, Csmd1, Csmd2, Csmd3,
Csnk1a1, Csnk1g1, Csnk1g2, Csnk1g3, Csnk2a1, Csnk2a2, Csnk2b, Cspg4, Cspg5, Cspp1, Csrnp1, Csrnp2, Csrp1, Csrp2, Cst3, Cst7, Cstad, Cstb, Cstdc2, Cstf1, Cstf2, Cstf2t, Cstf3, Ctbs, Ctc1,
Ctdnep1, Ctdp1, Ctdsp1, Ctdsp2, Ctdspl, Ctdspl2, Cth, Ctif, Ctla2a, Ctla2b, Ctla4, Ctnna1, Ctnna3, Ctnnb1, Ctnnbip1, Ctnnbl1, Ctnnd1, Ctnnd2, Ctns, Ctps2, Ctr9, Ctsa, Ctsc, Ctsd, Ctse,
Ctsg, Ctsh, Ctso, Ctss, Ctsz, Cttnbp2, Ctu2, Ctxn1, Ctxn2, Ctxnd1, Cuedc1, Cuedc2, Cul2, Cul3, Cul4a, Cul4b, Cul7, Cul9, Cuta, Cutal, Cutc, Cux1, Cux2, Cwc15, Cwc22,
Cwc25, Cwf19l1, Cwf19l2, Cwh43, Cx3cl1, Cxcl1, Cxcl10, Cxcl12, Cxcl16, Cxcl5, Cxcr4, Cxcr5, Cxxc1, Cxxc4, Cxxc5, Cyb561a3, Cyb561d1, Cyb561d2, Cyb5a, Cyb5b, Cyb5d1, Cyb5d2, Cyb5r1, Cyb5r3, Cyb5r4,
Cyb5rl, Cyba, Cybb, Cybc1, Cycs, Cyfip1, Cyfip2, Cygb, Cyhr1, Cyld, Cyp11a1, Cyp1b1, Cyp20a1, Cyp24a1, Cyp26a1, Cyp27a1, Cyp27b1, Cyp2r1, Cyp2u1, Cyp39a1, Cyp46a1, Cyp4f13, Cyp4v3, Cyp51, Cyren,
Cyrib, Cys1, Cystm1, Cyth1, Cyth2, Cyth3, Cyth4, Cytip, Czib, D030025P21Rik, D16Ertd472e, D17H6S53E, D2hgdh, D3Ertd751e, D430041D05Rik, D5Ertd579e, D630044L22Rik, D630045J12Rik, D8Ertd738e, D930020B18Rik, D930048N14Rik, Daam1, Dab1, Dab2, Dab2ip,
Dach1, Dact1, Dact3, Dad1, Dag1, Daglb, Dalrd3, Dand5, Dap, Dap3, Dapk1, Dapk2, Dapk3, Dapp1, Dars1, Dars2, Daxx, Dazap1, Dazap2, Dbf4, Dbil5, Dbn1, Dbndd2, Dbnl, Dbp,
Dbr1, Dbx1, Dcaf1, Dcaf10, Dcaf11, Dcaf12, Dcaf13, Dcaf15, Dcaf17, Dcaf5, Dcaf6, Dcaf8, Dcakd, Dcbld2, Dcc, Dcdc2a, Dcdc2c, Dchs1, Dchs2, Dck, Dclk2, Dclk3, Dclre1a, Dclre1b, Dclre1c,
Dcp1a, Dcp1b, Dcp2, Dcph1, Dcps, Dcst1, Dctn2, Dctn3, Dctn4, Dctn5, Dctn6, Dctpp1, Dcun1d1, Dcun1d3, Dcun1d4, Dcun1d5, Dcxr, Dda1, Ddah1, Ddah2, Ddb1, Ddb2, Ddc, Ddhd1, Ddhd2,
Ddias, Ddit3, Ddit4, Ddit4l, Ddn, Ddost, Ddr1, Ddrgk1, Ddt, Ddx1, Ddx10, Ddx17, Ddx18, Ddx19a, Ddx19b, Ddx20, Ddx21, Ddx23, Ddx24, Ddx25, Ddx27, Ddx31, Ddx39a, Ddx39b, Ddx3x,
Ddx4, Ddx41, Ddx42, Ddx46, Ddx47, Ddx49, Ddx50, Ddx51, Ddx52, Ddx54, Ddx55, Ddx56, Ddx59, Ddx60, Deaf1, Decr1, Decr2, Dedd, Dedd2, Def6, Def8, Defb28, Degs1, Degs2, Dek,
Dele1, Dennd10, Dennd11, Dennd1a, Dennd1b, Dennd1c, Dennd2d, Dennd3, Dennd4a, Dennd4b, Dennd5a, Dennd5b, Dennd6a, Dennd6b, Denr, Depdc1a, Depdc5, Dera, Derl1, Derl2, Derl3, Des, Desi1, Desi2, Det1,
Dexi, Dffa, Dffb, Dgat1, Dgat2, Dgcr2, Dgcr8, Dgka, Dgkd, Dgke, Dgkg, Dgkh, Dgki, Dgkk, Dgkz, Dglucy, Dguok, Dhcr7, Dhdds, Dhdh, Dhfr, Dhh, Dhodh, Dhps, Dhrs11,
Dhrs13, Dhrs3, Dhrs7, Dhrs7b, Dhrs9, Dhtkd1, Dhx15, Dhx16, Dhx29, Dhx30, Dhx33, Dhx34, Dhx35, Dhx36, Dhx37, Dhx38, Dhx40, Dhx57, Dhx58, Dhx8, Dhx9, Diablo, Diaph1, Diaph2, Diaph3,
Dicer1, Dido1, Dimt1, Dio3, Dip2a, Dipk1a, Dipk1c, Dipk2a, Dipk2b, Diras2, Dis3, Dis3l, Dis3l2, Disc1, Disp2, Disp3, Dixdc1, Dkc1, Dkk1, Dkk2, Dkkl1, Dld, Dlec1, Dlg1, Dlg4,
Dlgap4, Dlgap5, Dlk1, Dlk2, Dll1, Dll3, Dll4, Dlst, Dlx1, Dlx2, Dlx3, Dlx4, Dlx5, Dlx6, Dmac1, Dmac2, Dmap1, Dmgdh, Dmpk, Dmrt1, Dmrt2, Dmrt3, Dmrtb1, Dmrtc2, Dmtf1,
Dmwd, Dmxl1, Dmxl2, Dna2, Dnaaf10, Dnaaf19, Dnaaf4, Dnaaf5, Dnaaf6, Dnaaf8, Dnah1, Dnah17, Dnah6, Dnai1, Dnai3, Dnai7, Dnaja1, Dnaja2, Dnaja3, Dnajb1, Dnajb11, Dnajb12, Dnajb2, Dnajb4, Dnajb5,
Dnajb6, Dnajb9, Dnajc1, Dnajc10, Dnajc11, Dnajc12, Dnajc13, Dnajc14, Dnajc15, Dnajc16, Dnajc19, Dnajc2, Dnajc21, Dnajc22, Dnajc24, Dnajc27, Dnajc28, Dnajc3, Dnajc30, Dnajc4, Dnajc5, Dnajc5b, Dnajc6, Dnajc7, Dnajc8,
Dnajc9, Dnal1, Dnal4, Dnali1, Dnase1l1, Dnase1l3, Dnase2a, Dner, Dnhd1, Dnlz, Dnm1, Dnm2, Dnmbp, Dnmt1, Dnmt3a, Dnmt3b, Dnpep, Dnph1, Dnttip1, Dnttip2, Doc2a, Doc2b, Dock10, Dock11, Dock2,
Dock3, Dock4, Dock5, Dock6, Dock7, Dock8, Dock9, Dohh, Dok1, Dok2, Dok3, Dok4, Dok6, Dok7, Dolk, Dop1a, Dop1b, Dot1l, Dpagt1, Dpcd, Dpep2, Dpf2, Dpf3, Dph1, Dph2,
Dph3, Dph5, Dph6, Dph7, Dpm2, Dpm3, Dpp10, Dpp4, Dpp6, Dpp7, Dpp8, Dpp9, Dpy19l1, Dpy19l2, Dpy19l3, Dpy19l4, Dpy30, Dpyd, Dpysl2, Dpysl3, Dr1, Dram1, Dram2, Drap1, Drc12,
Drc3, Drd5, Drg1, Drg2, Drgx, Drosha, Dsc3, Dscam, Dsn1, Dst, Dstyk, Dtd1, Dtd2, Dtl, Dtnb, Dtwd1, Dtwd2, Dtx1, Dtx2, Dtx3l, Dtx4, Dtymk, Duox2, Duoxa1, Duoxa2,
Dus1l, Dus2, Dus4l, Dusp1, Dusp10, Dusp11, Dusp12, Dusp13, Dusp14, Dusp15, Dusp16, Dusp18, Dusp19, Dusp2, Dusp22, Dusp23, Dusp26, Dusp28, Dusp3, Dusp4, Dusp5, Dusp6, Dusp7, Dut, Dux,
Dvl2, Dvl3, Dxo, Dym, Dync1h1, Dync1i1, Dync1i2, Dync1li2, Dync2h1, Dync2li1, Dynll1, Dynll2, Dynlrb1, Dynlrb2, Dynlt1, Dynlt2b, Dynlt3, Dynlt4, Dyrk1a, Dyrk1b, Dyrk2, Dyrk3, Dysf, Dzank1, Dzip1,
Dzip1l, Dzip3, E030030I06Rik, E130114P18Rik, E130116L18Rik, E130208F15Rik, E2f2, E2f3, E2f4, E2f5, E2f6, E2f8, E4f1, Eaf1, Eaf2, Eapp, Ebag9, Ebf1, Ebf2, Ebf3, Ebf4, Ebi3, Ebna1bp2, Ebp, Ebpl,
Ecd, Ece1, Ece2, Ecel1, Ech1, Echdc1, Echdc3, Echs1, Eci1, Eci2, Eci3, Ecpas, Ecsit, Ect2, Edaradd, Edc3, Edc4, Edem1, Edem2, Edem3, Edf1, Edil3, Edn1, Edn3, Ednra,
Edrf1, Eea1, Eed, Eef1a1, Eef1a2, Eef1akmt1, Eef1akmt2, Eef1akmt4, Eef1b2, Eef1d, Eef1e1, Eef1g, Eef2, Eef2k, Eefsec, Eeig1, Eeig2, Eepd1, Efcab11, Efcab14, Efcab7, Efcab9, Efcc1, Efemp1, Efemp2,
Efhd1, Efhd2, Efl1, Efna1, Efna3, Efna4, Efna5, Efnb1, Efnb2, Efr3a, Eftud2, Egf, Egfem1, Egflam, Egln1, Egln2, Egr2, Egr3, Egr4, Ehbp1, Ehd1, Ehd2, Ehd3, Ehd4, Ehf
